ATRX (Homo sapiens): relations recorded in MSigDB transcription factor motif sets

ATRX has its expression controlled by CDC5L; CEBPA; E2F1; GFI1; LEF1; POU3F1; RB1; SREBF1; SRF; TFDP1; YY1.